Organism: Homo sapiens
Source: miEAA, NPInter mature

microRNAs (7):
- hsa-miR-146a-3p
- hsa-miR-16-1-3p
- hsa-miR-186-3p
- hsa-miR-27b-3p
- hsa-miR-324-3p
- hsa-miR-652-3p
- hsa-miR-760

microRNA set: HIST1H1C
